# ZBTB7A human tf ARCHS4 coexpression

Organism: Homo sapiens
Source: Enrichr library ARCHS4 TFs Coexp
Set type: genes whose expression correlates most with the named gene across public RNA-seq samples
Resource: http://amp.pharm.mssm.edu/archs4

Genes (299):
GSTT1, RPL29P12, KXD1, MPRIP, DBF4B, GALNS, TMEM41A, AC016739.2, RPL29P11, PYCR2, RP11-451G4.2, EHBP1L1, ZNF428, ANXA11, ZNF384, RPL13AP5, NFS1, SF1, AP000295.9, TUBGCP6, CARD11, ZNF90, DDX27, ORMDL2, CMKLR1,
CERCAM, SH3YL1, BICDL1, DEGS2, NCOR2, BFAR, STRIP2, DUXAP7, ABHD1, RPRD1B, RPS7P4, RPL10P3, CRTC2, RP11-507M3.1, CNKSR2, VPS50, MAN1C1, PEAK3, KCNAB2, CHAF1B, SLC60A1, ATF7, EEF1AKMT2, ZNF865, PLAC8,
MPC1, DNPEP, STK17A, RPL31P11, SAMD3, SCML4, CCNDBP1, PURA, MAEA, WHAMMP3, CBX1, SSBP4, CREB3, SHMT1, RP5-1057J7.1, KRT8P12, FKBP2, AC090498.1, WDR1, CLK3, FGFBP2, ACSL5, BABAM2, GLTP, FAM9B,
RP11-200A13.2, CIC, FOXO3, CXorf38, SMIM26, SKAP1, TMX4, PPP1R9B, DNPH1, SBF1, CTDSP1, TRIM41, H3P16, RPL23AP42, DCUN1D4, IGHVII-44-3, LCA5L, POLR1C, IFNAR2, EIF3CL, SMCR8, TRIP4, MVD, MS4A10, PSENEN,
NLRC3, RP11-475C16.1, PPP1R18, REL, FBXL15, PKN2, ATP6V0C, AC083899.1, PA2G4P4, FYN, RP5-1120P11.4, EMB, C8orf74, TLE5, FTH1P2, ST3GAL4, RP1-191J18.65, COBLL1, PLEKHG3, NAA80, TXNDC17, SCAND1, SLC25A51, PWWP2A, SPON2,
NR1I3, FAM184B, COA8, UCP2, MRPL23, ZNFX1, GGT6, PRF1, ZNF706, SLC2A14, TRAF3IP2, ARRDC2, TNFRSF13C, SRSF4, IVNS1ABP, FAM78A, ACO2, WDR82, LIPH, ZBP1, EHD3, VDR, TMEM214, TRBV13, AKR1C3,
UBIAD1, ANKS3, SCAMP4, BTN3A2, KLHL26, CRX, RPL23AP19, DNAJC30, RP11-347C12.1, IFT88, INSYN1, RPL29P33, FCGR3A, RPS19, AC091493.1, RAC2, WHAMMP2, SNRNP25, RP4-777O23.3, ALOX5AP, PLEKHM2, ARHGEF4, AC009963.6, BTBD10, CMB9-22P13.1,
RPL24P4, SEC24C, SLC19A3, RPS4XP22, AP1M1, STX6, VPS53, TMC6, LY75, USF1, GSAP, PILRB, MINK1, KMT2B, UBA1, UQCRFS1, COASY, CHCHD2, SNF8, SSH1, ABHD17A, PAQR8, SLC25A33, RPS15AP25, RPL31P7,
SLC2A3, RHOG, SOX13, CD247, RPS15AP24, PMAIP1, TMEM250, CAPZB, SUSD6, CCDC138, FER1L5, SNRPA, PPM1M, PTPN1, VPS35L, RPL13, IGFLR1, ST3GAL2, RNF122, RFNG, PIP5K1C, IRF1, MPC2, SP1, ITGAM,
GGT5, DUSP7, AC009967.3, ZNF587, MPPE1, SLC68A1, APOL2, CHST6, CD300A, SLC25A42, POU6F1, UEVLD, LITAF, PA2G4P2, CTD-2287O16.1, NSL1, WDR59, PYHIN1, TYROBP, SHROOM4, EVL, MOCOS, RPL23AP61, EPB41, DNAL1,
DDX50, MED13P1, TBX21, AK5, BIRC6, NDUFA12, ITPK1, ITGB2, RPL28, AJM1, RPL32P3, RP11-231P20.2, SDE2, ILRUN, ALS2, TLN1, UBE2Z, CCM2, PIGS, CD160, R3HDM2P2, SCAF1, PLIN5, VASP, PDXK,
RPLP2, PRMT2IP, COX4I1, PODN, ARF3, RP11-51L5.2, MAPK8IP3, RPL23AP18, ZNF273, FAM124A, RP13-93L13.2, SCAMP2, FBLIM1, SSU72, TTC1, RPS15AP11, PREB, FCAR, PIGO, SCMH1, CTD-2206N4.4, RNPEPL1, KRT8P48, PNRC1
